GO term: presynaptic membrane
Species: Danio rerio
Database: Gene Ontology annotations
Description: A specialized area of membrane of the axon terminal that faces the plasma membrane of the neuron or muscle fiber with which the axon terminal establishes a synaptic junction; many synaptic junctions exhibit structural presynaptic characteristics, such as conical, electron-dense internal protrusions, that distinguish it from the remainder of the axon plasma membrane.
Identifier: GO:0042734
Synonyms: pre-synaptic membrane; presynaptic plasma membrane
Parent terms: is a synaptic membrane; part of presynapse
Child terms with annotated genes: presynaptic active zone membrane (6); presynaptic endocytic zone membrane (1); extrinsic component of presynaptic membrane (1)
Aspect: cellular component
Evidence codes: IBA biological aspect of ancestor; IDA direct assay; IEA electronic annotation; ISS sequence or structural similarity

Genes annotated directly (2):
- scrib (scribble planar cell polarity protein): colocalizes with, ISS
- cdh2 (cadherin 2, type 1, N-cadherin (neuronal)): located in, IDA PMID:15483121

Genes annotated directly: is active in, IBA (14):
adam23b chrna11 chrna8 efnb2a efnb3a grik1a grik1b grik2 grik3 gripap1 rab3gap2 rims3 si:ch73-334d15.4 slc6a2

Genes annotated directly: located in, ISS; IEA (4):
otofa, pi4k2a, zdhhc17, znrf2b

Genes annotated directly: located in, IEA (15):
gad2, kcnc3a, kctd12b, nrxn2b, otofb, pcdh8.1, si:cabz01090165.1, si:ch211-132f19.7, si:dkey-206f10.1, slc5a7a, slc5a7b, syt7a, syt7b, tenm2a, tenm2b

Genes annotated directly: is active in, IBA | located in, IEA (5):
- grik4 (glutamate ionotropic receptor kainate type subunit 4)
- grik5 (glutamate ionotropic receptor kainate type subunit 5)
- kcnc3b (potassium voltage-gated channel subfamily C member 3b)
- kcnc1b (potassium voltage-gated channel subfamily C member 1b)
- si:ch211-264f5.8 (si:ch211-264f5.8)

Further genes annotated to more specific terms (5):
nrxn1a, nrxn1b, nrxn3a, nrxn3b, picalmb
